PMC10671441__F9
Homo sapiens, Harmonizome dataset PFOCR Pathway Figure Associations 2024

Human Embryonic Stem Cell Pluripotency Signaling (Pathway Figure Optical Character Recognition, )

Study: PMC10671441
Link: https://pfocr.wikipathways.org/figures/PMC10671441__F9.html
Set type: pathway
Association: protein-pathway associations extracted from figures in published literature
Measurement: association by literature curation

Genes (12):
DPPA4, DVL1, ESRRB, FGF2, FGF4, LIF, MYC, NANOG, NODAL, REST, TBX3, TERT
